# Kenacourt

Organism: Homo sapiens
Source: DSigDB
Evidence: approved drug, PubChem bioassay activity

Targets (2):
- AR (androgen receptor): Potency 0.075 uM
- NR3C1 (nuclear receptor subfamily 3 group C member 1): Ratio Potency (uM) 0.182807 uM
